# SCF ubiquitin ligase complex (GO:0019005)

Organism: Caenorhabditis elegans
Source: WormEnrichr library GO Cellular Component AutoRIF Predicted zscore
Set type: genes predicted for the term from their co-expression with genes already linked to it

Genes (200):
adr-1, alg-2, amx-1, ani-1, apr-1, asd-1, attf-2, B0205.1, bath-9, baz-2, bet-2, bltp-2, brf-1, C05D9.7, C33A11.2, C35E7.5, C41D11.3, cam-1, capg-1, cbp-1, ccr-4, cdc-14, cdc-25.2, cdh-4, cdk-4,
cdl-1, cec-5, ced-4, ced-9, ceh-58, cfp-1, chd-3, chd-7, chdp-1, cic-1, citk-1, cls-3, cnt-2, coh-1, csb-1, csk-1, cyb-1, daf-1, ddx-17, die-1, dip-2, dpff-1, dpy-21, dpy-27, dpy-28,
dscc-1, dsh-2, EEED8.15, efl-1, efn-4, egl-27, elof-1, emb-5, epc-1, epg-7, ergo-1, F12F6.1, F16B12.6, F28H6.4, F31A3.5, F46H5.4, F52D10.2, F54D5.5, gei-4, gfl-1, grp-1, gsp-2, ham-3, hcp-6, hda-3,
hel-1, his-72, hlh-2, hmg-1.2, hmp-1, hrpa-1, hrpf-2, hrpr-1, hst-6, htz-1, ing-3, inx-3, isw-1, jhdm-1, jmjd-2, K04C1.2, K10C3.4, kle-2, lag-1, let-418, let-526, lido-9, lin-53, lin-54, lin-65,
lin-66, lsd-1, lsy-12, lsy-2, lsy-22, mab-20, magi-1, mbk-2, mcd-1, mcm-7, meg-2, mes-3, mes-4, mig-14, mig-38, mrg-1, mtm-3, nfya-1, nhr-20, noca-1, nono-1, npp-10, npp-8, nrd-1, nrde-3,
nurf-1, orc-4, panl-3, pap-1, pbrm-1, pcmd-1, pcn-1, peli-1, phf-10, pig-1, pkhm-2, pkn-1, plk-1, pola-1, pqe-1, pqn-65, prp-8, ptp-3, R09F10.3, rbr-2, rgr-1, rig-4, rsp-2, rsp-6, sam-4,
sax-3, scc-1, sdc-1, set-1, set-10, set-16, sftb-1, smk-1, snx-27, sop-2, spr-5, sup-17, sur-2, sur-6, swan-1, swsn-1, swsn-4, swsn-6, swsn-7, sys-1, T05H10.4, T07F8.4, tam-1, tba-1, teg-4,
ten-1, tol-1, top-2, tres-1, trpp-9, trr-1, ubc-3, ulp-2, unc-37, unc-40, unc-59, unc-71, unc-84, vab-1, W05H9.2, W05H9.4, wnk-1, xpo-1, Y4C6B.1, zen-4, zfp-1, ZK1053.4, ZK484.3, ztf-29, ztf-8
